HP_ABNORMAL_FLASH_VISUAL_EVOKED_POTENTIALS
Homo sapiens, MSigDB 2026.2.Hs, Human Phenotype Ontology

Abnormal flash visual evoked potentials. Anomaly of the visual evoked potentials elicited by a flash stimulus, generally a flash of light subtending an angle of at least 20 degrees of the visual field and presented in a dimly lit room. [https://orcid.org/0000-0002-0736-9199]

Exact source: HP:0007928

Members (6):
POMGNT1, ITPR1, SCAPER, ATXN1, GALC, UBAP1L
